Organism: Homo sapiens
Source: Alliance of Genome Resources disease annotations
Evidence codes: IAGP association of genotype and phenotype; IEA electronic annotation

Associated genes (4):
- DSTN (destrin, actin depolymerizing factor): implicated via orthology, IEA based on tsr (Dme)
- CFL1 (cofilin 1): implicated via orthology, IEA based on tsr (Dme)
- CFL2 (cofilin 2): implicated via orthology, IEA based on tsr (Dme) | implicated, IAGP
- CTNS (cystinosin, lysosomal cystine transporter): implicated via orthology, IEA based on ERS1 (Sce)

Disease: nemaline myopathy 7
A nemaline myopathy characterized by very early onset of hypotonia and delayed motor development that has material basis in homozygous mutation in the CFL2 gene on chromosome 14q13.
Identifier: DOID:0110934
Synonyms: NEM7; nemaline myopathy 7, autosomal recessive
Parent terms: is a autosomal recessive disease; is a nemaline myopathy
